Set: MP_ABNORMAL_CUMULUS_EXPANSION
Species: Mus musculus
Database: MSigDB 2026.2.Mm, Mammalian Phenotype Ontology
Description: anomaly in the ability of the cumulus cells to synthesize and accumulate hyaluronan into an extracellular matrix (ECM), which provides an essential microenvironment for oocyte fertilization; this expanded ECM binds the oocyte and the cumulus cells together, protects the oocyte from the proteolytic and mechanical stresses during extrusion, and allows sperm binding, penetration, and fertilization
Exact source: MP:0009373

Members (8):
- Ambp (alpha 1 microglobulin/bikunin precursor)
- Bmpr1b (bone morphogenetic protein receptor, type 1B)
- Efna5 (ephrin A5)
- Pabpc1l (poly(A) binding protein, cytoplasmic 1-like)
- Ptger2 (prostaglandin E receptor 2 (subtype EP2))
- Ptgs2 (prostaglandin-endoperoxide synthase 2)
- Ptx3 (pentraxin related gene)
- Tnfaip6 (tumor necrosis factor alpha induced protein 6)
